# cerebellum hemisphere lobule

Organism: Mus musculus
Source: Alliance of Genome Resources curated wild-type expression
Aspect: anatomical structure

Genes expressed here (1):
- Pcdh10 (protocadherin 10): (TS28, knock-in reporter) PMID:31891184; (TS27, knock-in reporter) PMID:31891184

Further genes annotated to more specific terms (2):
- Acp2 (acid phosphatase 2, lysosomal)
- Aldoc (aldolase C, fructose-bisphosphate)

Identifier: EMAPA:36847
Parent terms: is a cerebellum lobule; part of cerebellar hemisphere
Child terms with annotated genes: ansiform lobule (3); lobule simplex (3); paramedian lobule (2)
